# translation initiation factor activity (GO:0003743)

Organism: Caenorhabditis elegans
Source: WormEnrichr library GO Molecular Function 2018
Set type: genes annotated to a Gene Ontology molecular function

Genes (20):
C03H5.5, drr-2, egl-45, eif-1, eif-2A, eif-2alpha, eif-2Bepsilon, eif-2D, eif-2gamma, eif-3.B, eif-3.C, eif-3.D, eif-3.E, eif-3.F, eif-3.G, eif-3.H, eif-3.K, eif-3.L, iffb-1, ifg-1
